microRNA set: chondrocyte differentiation involved in endochondral bone morphogenesis (GO:0003413)
Species: Rattus norvegicus
Database: miEAA, GO Annotations indirect mature

microRNAs (1):
rno-miR-101a-3p
